# H2595

Organism: Homo sapiens
Source: Harmonizome dataset COSMIC Cell Line Gene Mutation Profiles
Set type: cell line
Association: gene-cell line associations by mutation of gene in cell line
Measurement: gene mutation by data aggregation

cell line derived from -666 (Catalogue of Somatic Mutations In Cancer)

Genes (222):
DNAAF11, SYCP1, C4B, COL4A1, EPPIN, DTX1, FCRL3, FOLR3, CASS4, ZNF804A, ATP4A, APC, MLF1, MEIS1, MYT1, SLC12A1, TCTN1, CCDC152, SIDT1, UMODL1, VAV2, TRERF1, NACC2, LHFPL3, SLC30A7,
ITGAD, NALCN, TAS2R1, EPS8L1, TYRP1, DOCK9, TNIP1, ZC3H7A, BLTP1, UNC50, BCL9L, BCL11B, VCL, ATAD3B, SERF2, QRICH1, CCDC88A, HS3ST2, FLJ45831, C4A, LRRC1, OR6C74, DNAH10, ZNF503, AMIGO2,
EXOC4, MMP21, TFEB, GARIN4, MCM3AP, TMEM132C, NYNRIN, EPB41L4A, MUC5AC, P3H2, IGSF3, CARMIL3, PANX3, KIF4B, SPNS3, P2RY11, NCKAP1, LRP4, ZNF28, CYP3A5, FAT4, NT5C1B, DMP1, ACACB, FPR3,
H4C5, TSHZ3, INSM1, TRPM1, MAPK8IP3, PREPL, NFATC4, AHSA2P, GBP6, RIMS1, RPL17P39, KNTC1, CDCA7, FSTL5, TMEM231, CILP2, KCNQ1, LARP1B, MGAT4A, CERK, ARCN1, OR2T1, AKAP9, MKX, NFE2L3,
VRTN, MON1B, SLFNL1, DST, OBSCN, TNRC18, MUC5B, PPP1R3F, PSMA7, NETO1, IQSEC3, TDRKH, ZNF462, TRMT44, PTCH2, ZNF471, ATG14, GPATCH8, TCTN3, SHOX2, PNLIPRP1, FBLN7, STON2, TP53, SORL1,
RAD51D, ADGRF2P, B3GALNT1, KIF17, ENO2, TTN, SMC2, OR2L1P, PUM3, DSP, AP1B1, SF3B1, PNLDC1, ZNF623, COL6A6, NLK, SALL4, GOLGA3, N4BP1, ALDH1A3, TBX21, WNT9A, ANKRD36, DIPK1B, OGDH,
CLASRP, SCARF1, LENG9, PPAN-P2RY11, SLCO1B7, SKIC3, CAB39L, KIF26B, MX1, MTMR14, SMAD4, MACF1, KEL, APBB2, CTBP2, OR5AP2, TDRD12, TGM1, SLC2A10, PRKDC, MMRN1, RPGR, TMEM225, TJP3, MUC12,
PIK3C3, NAT9, TECTA, TSPYL6, KLHL8, ABHD17B, MYO1F, HCLS1, EIF4G1, MMEL1, PKD1, TMEM131, CSN3, MAFK, ZNF334, HSD17B4, CTSF, UNC80, CCDC90B, MIA2, RPGRIP1, KIAA1671, ARHGAP35, CXCL2, IRAG1,
LAMA3, SPATA31A6, RUBCNL, WDR93, CFTR, RAB40A, AGTPBP1, ZBTB4, LRRC37A3, HOXC10, MACC1, ROBO2, SPEG, VIL1, IGSF10, MYO18A, GREB1, SLC35F5, BRIP1, LIN7A, CYP2A6, AHNAK
